Relations of Homo sapiens UNC93A in curated interaction databases, through Pathway Commons

UNC93A interacts with ABHD16A (IntAct/BioGRID) [PMID 32296183]; AQP6 (IntAct/BioGRID) [PMID 32296183]; ATP13A1 (IntAct/BioGRID) [PMID 32296183]; CCL4 (IntAct/BioGRID) [PMID 32296183]; CD300C (IntAct/BioGRID) [PMID 32296183]; CDIPT (IntAct/BioGRID) [PMID 32296183]; FCER1G (BioGRID) [PMID 32296183]; FXYD6 (BioGRID) [PMID 32296183]; GJA8 (IntAct/BioGRID) [PMID 32296183]; GPR101 (IntAct/BioGRID) [PMID 32296183]; GPR151 (IntAct/BioGRID) [PMID 32296183]; LNPEP (IntAct/BioGRID) [PMID 32296183]; PSCA (BioGRID) [PMID 32296183]; RHAG (IntAct/BioGRID) [PMID 32296183]; RNF123 (BioGRID) [PMID 29676528]; SLC35E4 (IntAct/BioGRID) [PMID 32296183]; SLC39A7 (IntAct/BioGRID) [PMID 32296183]; SLC48A1 (IntAct/BioGRID) [PMID 32296183]; SYNGR1 (IntAct/BioGRID) [PMID 32296183]; TIMMDC1 (IntAct/BioGRID) [PMID 32296183]; TMEM14B (IntAct/BioGRID) [PMID 32296183]; TMEM237 (IntAct/BioGRID) [PMID 32296183]; TMX2 (IntAct/BioGRID) [PMID 32296183].